Organism: Candida dubliniensis CD36
Source: Gene Ontology annotations
Aspect: molecular function
Evidence codes: IEA electronic annotation

Genes annotated directly (1):
- CD36_87770 (uncharacterized protein): enables, IEA

GO term: intramolecular lyase activity
The catalysis of certain rearrangements of a molecule to break or form a ring.
Identifier: GO:0016872
Parent terms: is a isomerase activity
